Organism: Drosophila melanogaster
Source: FlyEnrichr library GO Biological Process 2018
Set type: genes annotated to a Gene Ontology biological process

Genes (39):
- Ipo9 (Importin 9)
- Tnpo-SR (Transportin-Serine/Arginine rich)
- Nup62 (Nucleoporin 62kD)
- Nup205 (Nucleoporin 205kD)
- mbo (members only)
- Nup358 (Nucleoporin 358kD)
- Ran (Ran)
- Sumo (Small ubiquitin like modifier)
- Nup160 (Nucleoporin 160kD)
- Nup133 (Nucleoporin 133kD)
- Nup107 (Nucleoporin 107kD)
- Nup93-1 (Nucleoporin 93kD-1)
- CG10286 (uncharacterized protein)
- Ntf-2 (Nuclear transport factor-2)
- Ras85D (Ras oncogene at 85D)
- Nup188 (Nucleoporin 188kDa)
- msk (moleskin)
- CG14712 (uncharacterized protein)
- Sec13 (Secretory 13)
- Fs(2)Ket (Female sterile (2) Ketel)
- Nup50 (Nucleoporin 50kD)
- Nxt1 (NTF2-related export protein 1)
- Ntf-2r (Nuclear transport factor-2-related)
- CG10950 (uncharacterized protein)
- lwr (lesswright)
- tim (timeless)
- Nup154 (Nucleoporin 154kD)
- Nup75 (Nucleoporin 75kD)
- Nup98-96 (Nucleoporin 98-96kD)
- cdm (cadmus)
- Cse1 (Chromosome segregation 1)
- Nup214 (Nucleoporin 214kD)
- Nup93-2 (Nucleoporin 93kD-2)
- Nup54 (Nucleoporin 54kD)
- Nup153 (Nucleoporin 153kD)
- Gp210 (Glycoprotein 210 kDa)
- Impbeta11 (Importin beta11)
- Tnpo (Transportin)
- Ran-like (Ran-like)

Gene set: protein import (GO:0017038)
